# distal convoluted tubule development

Organism: Homo sapiens
Source: Harmonizome dataset GO Biological Process Annotations 2015
Set type: biological process

The process whose specific outcome is the progression of the distal convoluted tubule over time, from its formation to the mature structure. The distal convoluted tubule is the first segment of the nephron lying just downstream from the loop of Henle, immediately after the macula densa. Among other functions, in humans it is responsible for the reabsorption of about 5% of filtered sodium via the thiazide-sensitive Na-Cl symporter. (Gene Ontology, GO_0072025)

Genes (4):
CALB1 PAX2 PAX8 UMOD

Link: http://amigo.geneontology.org/amigo/term/GO:0072025
